Organism: Caenorhabditis elegans
Source: WormEnrichr library GO Biological Process 2018
Set type: genes annotated to a Gene Ontology biological process

Genes (11):
B0524.2, lipl-4, lpin-1, mboa-2, acl-7, atgl-1, D1054.1, R11F4.1, pqbp-1.1, C55B6.1, acl-6

Set: triglyceride metabolic process (GO:0006641)
